# cellular response to BMP stimulus

Organism: Mus musculus
Source: Gene Ontology annotations
Aspect: biological process
Evidence codes: IDA direct assay; IEA electronic annotation; IEP expression pattern; IMP mutant phenotype; ISO sequence orthology; ISS sequence or structural similarity

Any process that results in a change in state or activity of a cell (in terms of movement, secretion, enzyme production, gene expression, etc.) as a result of a bone morphogenetic protein (BMP) stimulus.

Genes annotated directly (19):
- Alpi (alkaline phosphatase, intestinal): acts upstream of or within, IDA PMID:21324897
- Bglap (bone gamma carboxyglutamate protein): acts upstream of or within, IDA PMID:21324897
- Col2a1 (collagen, type II, alpha 1): acts upstream of or within, IDA PMID:20501701
- Dlx1 (distal-less homeobox 1): involved in, ISS; IEA; ISO
- Ext1 (exostosin glycosyltransferase 1): acts upstream of or within, IMP (part of BMP signaling pathway; part of limb development) PMID:20404326
- Gata3 (GATA binding protein 3): acts upstream of or within, IDA PMID:20501701
- Gata5 (GATA binding protein 5): acts upstream of or within, IDA PMID:20501701
- Gata6 (GATA binding protein 6): acts upstream of or within, IDA PMID:20501701
- Heyl (hairy/enhancer-of-split related with YRPW motif-like): involved in, IEP PMID:21259317
- Kcnd3 (potassium voltage-gated channel, Shal-related family, member 3): involved in, ISO
- Nfix (nuclear factor I/X): involved in, IMP PMID:23964093
- Nog (noggin): acts upstream of or within, IDA PMID:20501701
- Phox2b (paired-like homeobox 2b): acts upstream of or within, IDA PMID:19793887
- Scx (scleraxis scleraxis bHLH transcription factor): involved in, IEP PMID:9328840
- Sfrp1 (secreted frizzled-related protein 1): involved in, IEA
- Sox9 (SRY (sex determining region Y)-box 9): involved in, ISS
- Spint1 (serine protease inhibitor, Kunitz type 1): involved in, IEA
- Tmem100 (transmembrane protein 100): involved in, ISS; IEA; ISO
- Vstm2a (V-set and transmembrane domain containing 2A): involved in, IMP PMID:28052263

Genes annotated directly: involved in, IEA; ISO (14):
Bmp7, Bmp2, Acvr1, Bmp4, Bmpr2, Adamts12, Adamts7, Bmpr1a, Bmp6, Hjv, Acvrl1, Acvr2a, Bmpr1b, Gdf2

Further genes annotated to more specific terms (78):
- Bmp8b (bone morphogenetic protein 8b)
- Egr1 (early growth response 1)
- Smad6 (SMAD family member 6)
- Smad1 (SMAD family member 1)
- Mir122 (microRNA 122)
- Runx2 (runt related transcription factor 2)
- Fst (follistatin)
- Zcchc12 (zinc finger, CCHC domain containing 12)
- Ddx5 (DEAD box helicase 5)
- Comp (cartilage oligomeric matrix protein)
- Mir125a (microRNA 125a)
- Chrd (chordin)
- Pparg (peroxisome proliferator activated receptor gamma)
- Mir147 (microRNA 147)
- Sostdc1 (sclerostin domain containing 1)
- Gdf7 (growth differentiation factor 7)
- Ror2 (receptor tyrosine kinase-like orphan receptor 2)
- Dlx3 (distal-less homeobox 3)
- Smad4 (SMAD family member 4)
- Lefty2 (left-right determination factor 2)
- Pdcd4 (programmed cell death 4)
- Usp9x (ubiquitin specific peptidase 9, X chromosome)
- Smad9 (SMAD family member 9)
- Gdf3 (growth differentiation factor 3)
- Bmp8a (bone morphogenetic protein 8a)
- Hivep1 (human immunodeficiency virus type I enhancer binding protein 1)
- Mirlet7a-1 (microRNA let7a-1)
- Acvr2b (activin receptor IIB)
- Hfe (homeostatic iron regulator)
- Bmper (BMP-binding endothelial regulator)
- Mir16-1 (microRNA 16-1)
- Wnt1 (WNT family member 1)
- Amhr2 (anti-Mullerian hormone type 2 receptor)
- Vsir (V-set immunoregulatory receptor)
- Mir23a (microRNA 23a)
- Id1 (inhibitor of DNA binding 1, HLH protein)
- Lef1 (lymphoid enhancer binding factor 1)
- Bmp5 (bone morphogenetic protein 5)
- Msx1 (msh homeobox 1)
- Erfe (erythroferrone)
- Ecsit (ECSIT signalling integrator)
- Scube2 (signal peptide, CUB domain, EGF-like 2)
- Zfp128 (zinc finger protein 128)
- Mirlet7f-1 (microRNA let7f-1)
- Bmp10 (bone morphogenetic protein 10)
- Atf2 (activating transcription factor 2)
- Sack1g (scaffolding CK1 anchoring protein G)
- Smad5 (SMAD family member 5)
- Chrdl1 (chordin-like 1)
- Mirlet7d (microRNA let7d)
- Slc39a5 (solute carrier family 39 (metal ion transporter), member 5)
- Prmt1 (protein arginine N-methyltransferase 1)
- Mirlet7f-2 (microRNA let7f-2)
- Megf8 (multiple EGF-like-domains 8)
- Gdf5 (growth differentiation factor 5)
- Mapk3 (mitogen-activated protein kinase 3)
- Lefty1 (left right determination factor 1)
- Rgma (repulsive guidance molecule family member A)
- Tgfbr3 (transforming growth factor, beta receptor III)
- Smpd3 (sphingomyelin phosphodiesterase 3, neutral)
- Wnt3a (WNT family member 3A)
- Mir329 (microRNA 329)
- Etv2 (ets variant 2)
- Scube3 (signal peptide, CUB domain, EGF-like 3)
- Tmem119 (transmembrane protein 119)
- Mirlet7b (microRNA let7b)
- Usp15 (ubiquitin specific peptidase 15)
- Gdf1 (growth differentiation factor 1)
- Gdf6 (growth differentiation factor 6)
- Msx2 (msh homeobox 2)
- Dlx5 (distal-less homeobox 5)
- Mir210 (microRNA 210)
- Nfia (nuclear factor I/A)
- Twsg1 (twisted gastrulation BMP signaling modulator 1)
- Smurf1 (SMAD specific E3 ubiquitin protein ligase 1)
- Dsg4 (desmoglein 4)
- Scube1 (signal peptide, CUB domain, EGF-like 1)
- Rgmb (repulsive guidance molecule family member B)

Identifier: GO:0071773
Synonyms: cellular response to bone morphogenetic protein stimulus
Parent terms: is a cellular response to growth factor stimulus; is a response to BMP
Child terms with annotated genes: BMP signaling pathway (94)
